Organism: Canis lupus familiaris
Source: Gene Ontology annotations
Aspect: cellular component
Evidence codes: IBA biological aspect of ancestor; IEA electronic annotation

Genes annotated directly (4):
- CUL7 (cullin 7): part of, IBA; IEA
- SKP1 (S-phase kinase associated protein 1): part of, IEA
- CUL9 (cullin 9): part of, IBA
- FBXW8 (F-box and WD repeat domain containing 8): part of, IBA; IEA

GO term: Cul7-RING ubiquitin ligase complex
A ubiquitin ligase complex in which a cullin from the Cul7 subfamily and a RING domain protein form the catalytic core; substrate specificity is conferred by a Skp1 linker and an F-box protein.
Identifier: GO:0031467
Synonyms: CDL7 complex; CRL7 complex; cullin-RING ligase 7; SCF7 complex
Parent terms: is a cullin-RING ubiquitin ligase complex
